superficial stratum of Mam
Mus musculus (genes given as human orthologs), Harmonizome dataset Allen Brain Atlas Adult Mouse Brain Tissue Gene Expression Profiles

Set type: tissue
Association: gene-tissue associations by differential expression of gene across tissues
Measurement: gene expression by in situ hybridization

High expression (1481):
KERA, ME2, FBP1, RAB38, USP16, EMP3, RPS6KB2, CRIP3, CYP3A5, ISL2, FTSJ1, NMRK1, GTF2I, ALDH1L1, BEX4, CYP39A1, PAX9, IL17RB, P3H1, MEIOC, EMG1, VWA5A, USP1, REEP3, SLC26A6,
LOXL3, ALDH9A1, SMAD2, MUC13, FOXRED2, SFXN2, SARDH, DNAJC24, FXYD5, AQP7, EDAR, IL6R, DNAAF6, RBM11, PILRA, NCSTN, TNK1, CMKLR2, ADAMTSL4, SEC31B, RNF40, SNF8, HGFAC, NUPR1, PELI2,
CPN1, NYX, DHPS, ECHDC1, PLEK2, EMCN, FGFR4, KIF22, USB1, FRG1, RLBP1, SPATA4, PLA1A, DDX47, GRHPR, UGT2B28, NUTF2, F3, DES, ANXA13, CLCC1, ALKBH3, OSBPL2, MPO, TREX1,
SLC35F6, RSU1, RAD51B, WNT6, DDI2, VTN, FCRL5, APPBP2, HLA-DQA1, UNG, APOC4, METTL21A, CANT1, TIMM50, BICRA, IL38, TMEM161B, HHAT, SERPINB8, DCPH1, SAA2-SAA4, PLEK, METTL9, AHNAK, PLEKHF1,
HDC, UGT1A3, HADH, RNF185, NIF3L1, SNCAIP, NR4A2, DEGS2, IDO2, RAD51AP1, SDS, ARSK, PACRGL, CDO1, CLRN3, CINP, CCDC6, CD300E, TMEM106A, LIAS, HCK, TUBB2A, PCBD1, TLR6, KRCC1,
FOXJ3, GET4, CD79A, TMEM38B, SYNGR2, PANX3, LANCL1, PIWIL4, ITGA10, TMEM97, DENND10, COX16, PABPC4, ZNG1A, ZNF658, IL18BP, FOXS1, MSI1, MSRB2, MED27, ALPI, GFPT2, XXYLT1, ABHD14B, ING4,
AAR2, GLE1, CWC25, CETN3, DHFR, ARPC1B, RNF170, CCL22, CD302, NHLH2, ARMC8, TMEM253, MOGAT2, PIEZO2, FBXO32, SERPING1, YIPF7, GNAS, PLBD1, C1orf198, GGT1, PRR5, CFAP58, SLC15A2, PDIA5,
RHEBL1, IGF2BP3, OR51T1, RBPMS2, MND1, LTB4R, SMPD2, CXCL17, ARHGAP17, POU2AF1, NOC2L, MAPKAP1, CAPN9, DDX5, FASTKD5, G3BP1, GLMP, ABHD5, WASHC1, AMACR, MEPCE, TNXB, RFC4, DNASE2, ATG7,
TFAP2D, PTS, AKR1B10, SLC5A2, TMEM53, GHRHR, MST1, CHGA, ACTL7B, BAIAP2L1, NUCB2, FARS2, GNB1L, IPO4, FIBP, AMDHD2, PPCDC, CXCL13, COMMD3-BMI1, BTN2A2, DDX20, TNFRSF11B, TOX4, ALDH18A1, KIN,
CDC42EP5, CHAD, SPAG11B, PLA2G15, STAT5B, AAAS, PABPC4L, GAST, MYO1E, MYBPC2, CDK18, MTHFD2, ARG1, PSMG2, MAGEB16, ESCO2, FTCD, P3H4, SCNM1, ADH7, RNASE4, VPS16, PKIG, MKRN1, POLD2,
RPL12, CDX1, PUM3, MTMR10, JADE1, C19orf47, ZNF275, CHRDL1, XRCC4, RPS6KL1, CENPF, DCDC2, MCMDC2, LMBR1L, MRPL24, DAXX, BCAT2, SERP1, ELOVL3, PDGFRB, PARVG, CYP2E1, PLCD1, STMND1, ADAMTS2,
NUDCD2, CHD4, FMO1, RPS13, YTHDF2, CDC16, CAV1, BUB3, HACL1, HMG20B, MYOF, TMEM176A, RIPPLY3, L2HGDH, TM9SF4, OAZ1, RGS7, RTCB, ALOX15, LGALS9B, ASB5, CD1D, HEMGN, VKORC1, HAUS8,
MYLK, LAP3, TYK2, FOLR2, ACRV1, CSNK1E, TMEM209, TMC6, SYTL4, LIN28B, GTF2H1, KIF17, USP50, ZFAND2A, KATNBL1, EVA1A, ZNF518B, STEAP3, MRM3, PLSCR1, LSM2, CRIPTO, OR7A17, RIOK1, SLC25A21,
RASGRP3, HAO1, HOXD10, TPMT, OR6S1, UBE2Q2, FREM2, PTPN22, DRAM2, PHOSPHO2, MZT2A, LRRC40, ELL, ALDH2, GLIS2, CLDN10, ENG, CYP26A1, ZNF664, PPP4C, IFIT1B, SRBD1, SAV1, CCNB1, UCK2,
KCNJ8, SYNPO2L, OCSTAMP, BCKDK, TMEM165, PARP9, CD247, SKAP1, QPCT, HOOK3, ARF6, MKNK1, RFX1, BPIFA1, NR1H3, C8orf33, CCN4, MBL2, TMPRSS11D, TOP1, SLC28A2, GOLT1B, LTF, AKT1, ANGEL2,
GRHL1, CCDC181, CPXM2, SLC5A11, FANK1, C1GALT1, GFI1, PLA2G2C, JAML, TRIM31, C4orf33, RECQL5, RAI14, CIDEB, LRRC66, C11orf24, PNN, ZBTB48, ZFP36, EPHA8, TMEM144, COL5A2, UNC119, TAC1, ARHGAP21,
ACCS, SGSM1, ABHD4, COX7A2L, BNIP2, FLYWCH2, HAUS4, CCDC106, TMCO4, WIF1, FBXO43, TXNRD2, KRT14, MEOX1, BEND5, ALPG, CD96, RD3, METTL18, BIRC5, FBXL5, CRP, STN1, FABP5, IL21,
ZC3HC1, CHPT1, CRABP2, PHAX, RIMOC1, SIGLECL1, GPAT2, BSPRY, SPON2, PCTP, RNF135, TMEM79, RCAN1, AEBP2, TMEM45B, NFIL3, ADCYAP1, CDCA3, CCDC182, CDKAL1, BMP15, HARS2, ZHX2, ABHD16A, SLC17A2,
GRIN2D, RBM4, TMEM218, PFDN2, PRKAB1, CEP41, DAPL1, GRINA, MATR3, KDM4B, TOP3A, SECISBP2, IL2RB, ADRB2, COMMD5, BTN1A1, BSX, PUF60, SLAMF7, DDIT4L, CHTF18, GTF2A2, DMWD, SPRTN, GTPBP10,
CREB3L3, GFI1B, PKD2, SLC6A11, FABP3, ACSM4, ATP6V0A4, MATCAP2, ZC3H8, RASSF7, INO80C, CANX, CHRM5, VMA22, EMC3, SLC25A24, KIF18A, CELA1, MATN1, CP, SLAMF9, SOFU1, ACOXL, ZBTB24, ITLN1,
OLFML1, NLE1, ZNF276, RPP21, FBLN1, HSPB7, SLC30A5, NAPRT, TNRC6A, DRC4, P2RX7, GPRC6A, MYO1C, RBMX2, SCARA5, KHSRP, RRAS2, FASLG, PLPP5, RSBN1L, KDF1, GRAP2, LDB1, SLC7A6OS, PADI6,
RWDD2B, DPM3, ARL2BP, TP53BP1, NKIRAS2, POLR2H, FBXL4, TEX11, HGD, ZNF711, MMP3, ARID3A, STX2, USO1, SLC6A20, EBP, ARHGAP22, SLA2, SLC18A2, ATF3, CD86, RABGAP1L, IMPG1, IKZF1, LAT,
CORO1C, LRRN4CL, TIGD3, ZNF618, MYL12B, NFYC, P2RY10, TIPARP, PELI1, KYAT1, HUS1, TMPRSS7, RASSF6, TCEAL6, BID, SOCS4, MIER2, ZDHHC4, HEATR6, TMT1B, TADA2A, KIF24, MIB2, CAPNS1, EFCAB5,
FCGR2A, LRRC10, FREM1, UGP2, FGL2, NADSYN1, TRMT1L, IGF2BP1, FBP2, DHRS7C, CD3G, CDC20, SLC16A10, CHST7, CCDC93, WDR55, CD81, SMC2, FBXO8, STK11IP, BCS1L, SRSF11, GTF2E2, ADI1, PLSCR4,
UGT1A4, CUL7, B3GNT3, ZNF395, MORN3, ABCC12, KIF2C, GBP7, PGM2, PJA1, RERE, DUOXA1, INHBC, TGS1, CBX2, TRIB3, GAS1, IDNK, GPN3, NPHS2, SLC25A35, DMTF1, FASTKD4, NXNL1, IRGC,
TIPIN, TAC3, DENND1C, TOP3B, SLC35A1, BIK, GTF2IRD1, ZNF623, SNX9, STYXL1, SLC1A4, FKBP6, FLII, ASB9, LMF1, PDK4, SLC4A1, ICAM2, SNX11, DPH6, RPS23, BRI3, EVL, SYCN, USP21,
FIBIN, F10, RFX6, MYCBP2, GSTA3, MAGT1, CCNB2, GPX7, AP5Z1, FKBP9, CMTM8, ACSS1, MCCC2, FAM199X, HSP90B1, STX12, TWSG1, TRMT6, CNTD1, TKT, CST8, EGF, RAB27A, ZNF2, MCM2,
SCPEP1, CACUL1, MMP9, NCAM1, RPL6, PIGP, CD320, APOF, CYTIP, CPE, SMTN, HYAL1, RHBDF2, CENPO, RBM17, GPR4, GATC, NOP9, IMPA2, CTBP1, TCEAL7, FAHD1, CLDN8, RBP3, TXNDC11,
RIPK3, CTSK, CSRNP1, PRKAG2, PSKH1, DNAJB12, DOCK7, LGALS3, YWHAB, DERA, ZPR1, LILRA5, WFDC1, MYH14, MIOX, CCDC127, RHOG, MAD2L1, LRIT1, SLC25A20, NIPSNAP3A, ANXA4, CDC73, NUP155, ZNF410,
NKAIN4, MTMR4, SGSM2, NUP42, ZDHHC19, HTR3B, PTDSS2, CMSS1, NDUFA12, ODF4, EVI2B, SET, SBNO2, ISG15, TMEM11, CD200R1, LSM10, DRAM1, U2SURP, GBP6, NICN1, HDGF, TEX44, KLK3, TMEM120A,
CELA2A, MGAT1, CD74, DPEP1, CARHSP1, THBD, DNASE1, SSBP4, CDK7, PDE4B, SUSD1, NLRX1, BTC, INSL5, ZCCHC24, RNF212, CFB, SLC38A7, GEMIN4, INTS9, MPZL2, KICS2, PHF23, FAAP100, ANKRD49,
POLR2D, PCDHGA12, PHF12, RTN4RL1, BTD, C1QL4, OASL, BCL2L10, PNPLA2, SLC46A3, ASPDH, EAF2, ARR3, SLC7A5, ART4, AIMP2, ATXN10, PRSS23, ATP11B, DUSP29, BUB1, PXMP4, MEGF6, NPFF, MEF2B,
ACTR5, TRAPPC6B, SERPINA6, EMILIN1, RPAP2, ANO1, DBR1, RCBTB2, SNU13, PDLIM7, WIPF2, CNGA2, SPACA3, SERPINB4, NIT2, RIPK1, FAM178B, CCRL2, RIN2, NKG7, IL13RA1, PDE6A, ABCG2, RETSAT, ITPKC,
HES7, ARHGAP24, MS4A6A, POLE2, OMA1, RHOJ, MRPS18B, DUSP19, ZFYVE19, RNF144B, EIPR1, PLEKHO2, LHFPL1, CRTAP, CCDC77, PCDHB14, MAPKAPK5, CNPY4, RPL8, TSLIG2, SECTM1, IL2RA, RCC1, HOXB1, ZFP42,
ERLIN2, FAM167B, GPX6, MYPN, DCBLD1, UBE2A, LARS2, SHQ1, TRIR, EFCAB7, CDK2AP1, EXOSC7, PPP1R14D, LIG1, MYOZ1, CYP1B1, FAM114A2, CARD19, PRMT6, CCNE2, TM4SF4, THAP2, ESRP1, ZCWPW2, TRAFD1,
TTLL12, SCYL1, USP20, MAFG, CD7, IL22RA1, BDNF, CYREN, LHFPL4, MAPK9, LAMB2, RASSF4, HSF2, SLC31A1, CCL21, AIRE, SUPT16H, HSD3B1, PDE6B, MGARP, ARL6, RNASE2, TGFBR1, SPATS2, AK3,
ADAT2, SEMA4A, CDH3, LOC81691, CCS, C1orf35, TIMP1, H2BC10, EPHX1, TRIM39, OXA1L, GET3, OSGIN1, CYP1A2, ADAMTS15, METTL21C, MS4A7, FGL1, ANKAR, MCTP1, MCRS1, ZNF205, GPR34, GHITM, GABRB1,
SRD5A2, PCSK1N, RAB24, MOGAT1, SFT2D2, TMA16, PEAR1, TGFB1I1, HFM1, LMAN2L, TMEM125, DCXR, AQP3, RPUSD1, COL9A1, PROKR2, AKNAD1, FGG, SEC22A, SLIT2, PIGF, ZNF780B, NRSN2, GCGR, PEX11G,
ACP2, PROC, EML6, C1QTNF6, DCAF12L2, BGN, NDST2, AGTR1, AADAT, PDZK1IP1, PRDM9, ECE1, KASH5, EDEM1, ARHGAP9, TDRD3, ZNF354A, LDB2, MAST2, SCRG1, CORO1A, SPACA4, ENOX2, TAT, TGM6,
NEK5, HIP1, CDC14A, SPTSSB, DBNL, C2orf42, TXNDC16, RPA3, DND1, NRROS, LSM1, FAM89B, CFAP68, ARL10, MOSPD1, RGS1, SOD3, TMEM196, CXCR1, MYOC, CST7, COMMD10, PHEX, CLNK, DPH7,
FAM161B, ZNF346, EPCIP, BLTP3B, RAB39A, PLA2G4A, STMN3, TMUB1, NPR2, WDR6, NDUFV3, MTSS2, TIFAB, MAP7D3, LOX, NSMCE1, MAB21L3, MACROH2A1, NT5C3A, PLA2G1B, TAP2, FBXO2, EHHADH, PMS1, WEE2,
HSPA14, ARHGEF2, RPS4Y1, GSTP1, THUMPD1, NALF1, FAH, CES4A, PPM1G, TEX46, CD300C, COL4A5, CCN5, UCHL1, CFAP418, P2RX2, SPEF1, AIF1L, DHX34, CYB561D2, RIDA, MRPS18C, ETFDH, TXN2, TDRD7,
BLOC1S3, LMTK3, MAIP1, MTARC1, GABRG2, CACNG1, AFF4, MARCHF1, TMTC4, DLX1, KLHDC8B, CYP4F12, GINS4, ZC3H12A, TRIML1, COL19A1, MYCBPAP, PFDN5, DNA2, GBP4, SLC61A1, FABP12, PROM2, PLEKHF2, GPR62,
SENP6, SPRYD3, KCNV2, EPB41L1, NTMT1, MAPKAPK3, NFKB2, GPR162, EMC6, ZFAND3, RNPS1, SASS6, RASSF1, RPP25L, CWC15, PRSS50, PPEF2, DYDC1, PIPOX, C2orf76, KRT25, TAPBP, CCDC51, RNASE10, DNAJC16,
BCAN, MFSD6L, ACER3, TNPO3, RNF38, C12orf71, WBP1, EPB41L5, ALG9, EARS2, CYP4F8, MRC1, OR51A7, PSMG3, ZNF263, ZBTB11, FBLN5, GMPR2, OLFML2B, GALNT13, SLC47A1, OSTC, CPLX4, JPH2, RAB8A,
STAMBPL1, APOC2, SCP2, SH3YL1, LZTFL1, ZC3HAV1, ARPC1A, CFAP77, CD180, CDK20, SMIM14, NEUROG3, AVPR2, ZG16, SLC16A14, CTSS, VNN1, UPK1B, SMG5, CAMK2G, TJP1, METTL14, TOR1B, BORA, TMEM168,
HOOK1, C5AR2, BET1, MLC1, COL4A1, ADM, HIF1A, PAFAH2, EYA4, F13B, RBM28, RYR3, MED7, DTX3L, RBP1, PARD6G, SIGLEC1, TUBG2, USP19, MAP3K8, AFM, SSPN, SH2D1B, MATK, TMEM205,
CPSF3, LEFTY1, BCL2L12, ANXA10, UBE2T, CMTM3, TRMT11, DNAJC11, GRAMD1A, BARHL2, TAS2R40, ZSWIM3, CMC2, VWA1, CHRAC1, FGF21, ENPP1, TBCE, CCDC116, SLC15A1, FAM76B, NR2E3, GCLC, PKP1, CASTOR1,
MACROD1, PTPRO, IRAK4, ANAPC4, BRD8, MRGPRX3, RRP36, ANGPTL3, GPR174, BRCA2, SPMIP5, DNAAF11, STK32A, GPA33, GJB2, B3GALNT1, CHIC2, LRRC42, FGB, NLRP3, ACOT9, SERPINA1, GYS1, SLC25A27, CALML5,
DYNLT4, TLCD3B, NFASC, CSNK1G2, RBM47, CASQ1, TOR4A, STARD7, SH3KBP1, TAS2R14, IGSF6, SLC16A5, LSM4, ZNF267, DNAAF2, MORC4, TEK, SPAG1, USE1, EDN3, PCBD2, TINAGL1, METTL2A, HOXA10, TAPBPL,
C19orf25, GNGT2, NAT1, DMTN, ZNF208, MPG, FOXA1, TAS2R60, RHBDD2, MZT1, UPP2, RIC8A, BAIAP2L2, OR7C2, CDKL4, NUFIP1, LZTS3, CLDN6, OXGR1, CMBL, TNFSF13, SLC25A32, DTD2, LRRC45, MRPS21,
PER3, SRD5A1, ARHGEF17, DCK, OR1L6, RAD54L, CSHL1, SLX4, MBOAT2, NAB2, CNTROB, SELP, DPYSL5, PFN4, TRIM28, TNFRSF17, CCDC122, BRD3, TM9SF1, OAS1, WDR31, MOSMO, FBXL8, NTSR2, CDC42EP2,
TEX12, MAPK12, ANGPTL7, KAT8, UBL5, BANF2, SYK, NIPAL2, PPIH, CYP7B1, GPN2, TMEM120B, GPR37L1, RETN, SDCBP2, GIGYF1, CAV3, SCAPER, LYZL1, DKKL1, GAN, MAGEA11, AARSD1, MLPH, PGM1,
GPC4, SYNGR4, C9orf152, RNF139, WFDC9, TMEM63A, RNF180, EPPK1, MCRIP2, TTC3, DCAF13, DNAJC5G, LAIR1, PMEL, CENPE, SLC7A6, LSM14A, IL2RG, COL6A2, RALGPS2, JPT1, AGPAT5, SMARCA2, EXOC6, IL17B,
NLRP5, HMGCLL1, GTF2F2, AMBRA1, NANP, EIF2B2, NOL11, NECAP2, KREMEN1, CCDC54, DMRT3, GPR142, PITX2, CLDN12, REXO2, MELTF, TMED10, LITAF, ZC3H12D, EXOSC5, LIPH, SMURF1, SNX20, ADAMTS1, MCOLN2,
HSD17B10, HYCC2, RPL7L1, VIL1, FXR2, PTGR1, MEP1A, SFRP1, NUDC, C1orf50, RGS3, CLN3, ZBTB49, MED31, IDI1, TWIST2, TMED3, STAB1, FZD6, PDIK1L, TBC1D25, DEPDC1, WBP4, MUSTN1, SELL,
COL16A1, SCGB3A2, SNAPIN, MATN4, RPS20, RAD51D, HSPA2, DCTN2, COX7A2, NPL, SLC6A14, BPIFA3, GSK3B, REPS2, STMN4, ASB4, CHAF1A, PARP14, ECH1, GPR35, SLC25A23, USP15, DENND4B, TMEM143, MTHFD1L,
EMC9, LIME1, CASKIN2, ESS2, DAZAP2, KLHL18, ERP44, PACC1, EFEMP2, NARF, RAB23, POLR1G, KRT31, CHD2, TIMCC, STXBP6, BOK, SLC26A1, SEPTIN7, SIRT3, CAAP1, CALB1, SHROOM1, LIN9, CTPS2,
NKAIN1, POC1A, ALOX12B, CFTR, CYB5D2, VSTM4, LCMT1, FGD6, DHRS11, MB, RING1, RAB7B, ACKR5, VWA2, CELSR3, MEX3D, NOX4, D2HGDH, TRIM27, PES1, FKBP3, ALDH1A2, SFN, FZD2, CALHM2,
E2F1, ZBP1, APOOL, TSC1, N4BP2L2, RPS28

Low expression (151):
LRRC36, CD8A, KHNYN, NUP188, LMTK2, MED20, CDKN2A, PDCD2L, TRMT61A, GALR3, ABCC5, JMJD1C, NUDT7, PTRH1, PPIL1, COBLL1, SMC3, ABTB1, EMX2, TP73, CEP295, TBX4, CLEC11A, PTPN9, TICAM2,
GPATCH1, PIRT, ZNF316, PLPBP, DCST1, RDH11, PIGK, DSC3, RP2, CREG1, KRT35, ELL2, SDHD, PPM1H, CD6, RAVER1, DNAH5, ABCG1, OXSR1, C19orf18, OPRD1, CEP126, REV3L, CSNK1G3, GPR19,
PTPRM, MID1IP1, FKTN, NELL1, FBXO16, PRKAG1, DSTYK, NDUFA2, KAT14, IPO8, COX20, MTPAP, BTBD2, GAB3, BARX1, PTPRB, ZBTB33, EEF1AKMT2, DPP8, LRRN2, ZNF367, LOC100652824, ZNF800, MRPL54, CSAD,
UBTD1, HPS1, UPK1A, PLEKHM2, TRAPPC8, PLXNB3, ARID5B, FBXL15, HIF1AN, TRPV2, KIF26A, URB1, FH, MSRB1, PTPN4, CCDC88A, R3HDM4, GSC, TBC1D2, NDRG4, LARGE1, PRPF39, TKTL1, H2AJ, POR,
SUPT4H1, MSL1, NLRP4, CDK6, EHMT2, HEXB, PDGFB, NKAP, GOLGA1, XAF1, METTL1, RABGAP1, BRD2, CACNA2D4, ITSN2, ACY1, TPRG1, UXS1, POFUT4, UBR1, COPS8, CTTN, METTL3, BCAS2, CLPP,
NET1, ROBO3, SLC5A7, TRAPPC14, IFT88, CEP20, LRRIQ1, GMEB2, MGAT2, OPHN1, AASDHPPT, RIPOR1, CREBBP, ATXN2, RUFY1, AKAP7, NFE2L1, TTLL4, MRPS18A, ZDHHC21, CC2D1B, RAB10, KRT12, RMI1, BBIP1,
AMD1
